# NFRKB (nuclear factor related to kappaB binding protein)

Organism: Homo sapiens
Source: TransmiR v3, ChIP-seq

Level 1: binding at a predicted promoter (34):
hsa-mir-10401, hsa-mir-11401, hsa-mir-12136, hsa-mir-1244-1, hsa-mir-3064, hsa-mir-3128, hsa-mir-3143, hsa-mir-3184, hsa-mir-3198-2, hsa-mir-3202-1, hsa-mir-3648-1, hsa-mir-4444-1, hsa-mir-4496, hsa-mir-4508, hsa-mir-4712, hsa-mir-4713, hsa-mir-4716, hsa-mir-4750, hsa-mir-5004, hsa-mir-5047, hsa-mir-5188, hsa-mir-548x, hsa-mir-564, hsa-mir-6073, hsa-mir-6132,
hsa-mir-616, hsa-mir-632, hsa-mir-6508, hsa-mir-6724-1, hsa-mir-6724-3, hsa-mir-6741, hsa-mir-6799, hsa-mir-6831, hsa-mir-8089

Level 2: binding at a promoter supported by high-throughput data (42):
- hsa-mir-30e
- hsa-mir-6866
- hsa-mir-4738
- hsa-mir-1306
- hsa-mir-3122
- hsa-mir-6802
- hsa-mir-301a
- hsa-mir-548aw
- hsa-mir-4727
- hsa-mir-3618
- hsa-mir-6801
- hsa-mir-6816
- hsa-mir-548d-1
- hsa-mir-6800
- hsa-mir-6894
- hsa-mir-454
- hsa-mir-6895
- hsa-mir-6832
- hsa-mir-6133
- hsa-mir-6785
- hsa-mir-6878
- hsa-mir-555
- hsa-mir-6501
- hsa-mir-4435-1
- hsa-mir-1248
- hsa-mir-3157
- hsa-mir-7-1
- hsa-mir-597
- hsa-mir-1254-1
- hsa-mir-6803
- hsa-mir-423
- hsa-mir-30c-1
- hsa-mir-6804
- hsa-mir-3912
- hsa-mir-6846
- hsa-mir-186
- hsa-let-7i
- hsa-mir-6739
- hsa-mir-5187
- hsa-mir-148b
- hsa-mir-1281
- hsa-mir-4745
